Organism: Gallus gallus
Source: Gene Ontology annotations
Aspect: biological process
Evidence codes: IEA electronic annotation

Genes annotated directly (1):
- ARF1 (ADP ribosylation factor 1): involved in, IEA

GO term: mitotic cleavage furrow ingression
Advancement of the mitotic cleavage furrow from the outside of the cell inward towards the center of the cell. The cleavage furrow acts as a 'purse string' which draws tight to separate daughter cells during mitotic cytokinesis and partition the cytoplasm between the two daughter cells. The furrow ingresses until a cytoplasmic bridge is formed.
Identifier: GO:1990386
Parent terms: is a cleavage furrow ingression; is a mitotic cytokinetic process
